Disease: progressive myoclonus epilepsy 4
Species: Homo sapiens
Database: Alliance of Genome Resources disease annotations
Description: A progressive myoclonus epilepsy characterized by progressive myoclonic epilepsy often associated with renal failure that has material basis in homozygous or compound heterozygous of mutation in the SCARB2 gene on chromosome 4q21.1.
Identifier: DOID:0111444
Synonyms: action myoclonus-renal failure syndrome; AMRF; EPM4; myoclonus nephropathy syndrome; myoclonus-nephropathy syndromes; progressive myoclonic epilepsy 4
Parent terms: is a autosomal recessive disease; is a kidney failure; is a progressive myoclonus epilepsy
Evidence codes: IAGP association of genotype and phenotype

Associated genes (1):
- SCARB2 (scavenger receptor class B member 2): implicated, IAGP
